positive regulation of transcription elongation by RNA polymerase II
Homo sapiens, Harmonizome dataset GO Biological Process Annotations 2023

Any process that activates or increases the frequency, rate or extent of transcription elongation, the extension of an RNA molecule after transcription initiation and promoter clearance by the addition of ribonucleotides, catalyzed by RNA polymerase II. (Gene Ontology, GO_0032968)

Link: http://amigo.geneontology.org/amigo/term/GO_0032968
Set type: biological process
Association: gene-biological process associations from curated gene annotations
Measurement: association by literature curation

Genes (44):
- MED22 (mediator complex subunit 22)
- MED11 (mediator complex subunit 11)
- MED14 (mediator complex subunit 14)
- MED20 (mediator complex subunit 20)
- CDK9 (cyclin dependent kinase 9)
- MED31 (mediator complex subunit 31)
- PWWP2A (PWWP domain containing 2A)
- MED1 (mediator complex subunit 1)
- LEO1 (LEO1 component of Paf1/RNA polymerase II complex)
- EAPP (E2F associated phosphoprotein)
- CDK12 (cyclin dependent kinase 12)
- MED23 (mediator complex subunit 23)
- CCNT1 (cyclin T1)
- BRD4 (bromodomain containing 4)
- MED18 (mediator complex subunit 18)
- MED19 (mediator complex subunit 19)
- MED15 (mediator complex subunit 15)
- MED8 (mediator complex subunit 8)
- MED16 (mediator complex subunit 16)
- NCBP1 (nuclear cap binding protein subunit 1)
- MED9 (mediator complex subunit 9)
- ELL3 (elongation factor for RNA polymerase II 3)
- MED17 (mediator complex subunit 17)
- CCNK (cyclin K)
- TCERG1 (transcription elongation regulator 1)
- MED7 (mediator complex subunit 7)
- MED21 (mediator complex subunit 21)
- MED27 (mediator complex subunit 27)
- MED4 (mediator complex subunit 4)
- ELL2 (elongation factor for RNA polymerase II 2)
- CDK13 (cyclin dependent kinase 13)
- MED29 (mediator complex subunit 29)
- ELL (elongation factor for RNA polymerase II)
- MED30 (mediator complex subunit 30)
- MED28 (mediator complex subunit 28)
- MED10 (mediator complex subunit 10)
- CDC73 (cell division cycle 73)
- PWWP2B (PWWP domain containing 2B)
- NCBP2 (nuclear cap binding protein subunit 2)
- SUPT6H (SPT6 homolog, histone chaperone and transcription elongation factor)
- BTBD18 (BTB domain containing 18)
- ZMYND8 (zinc finger MYND-type containing 8)
- MED26 (mediator complex subunit 26)
- MED6 (mediator complex subunit 6)
